# Mitochondrial respiratory chain supercomplex

Organism: Homo sapiens
Source: Enrichr library Jensen COMPARTMENTS
Set type: proteins located in a subcellular compartment
Resource: http://compartments.jensenlab.org/

Genes (9):
PHB1, IL4, BCS1L, AOX1, POLL, STOM, HADHA, CYC1, TAFAZZIN
